Organism: Homo sapiens
Source: Gene Ontology annotations
Aspect: biological process
Evidence codes: IBA biological aspect of ancestor; IC inferred by curator; IDA direct assay; IMP mutant phenotype

Genes annotated directly (5):
- LIG4 (DNA ligase 4): involved in, IDA PMID:12517771; IDA PMID:17290226; IBA
- POLD1 (DNA polymerase delta 1, catalytic subunit): involved in, IMP PMID:20227374; IC PMID:20713449; IBA
- POLD3 (DNA polymerase delta 3, accessory subunit): involved in, IMP PMID:20227374; IBA
- POLE (DNA polymerase epsilon, catalytic subunit): involved in, IMP PMID:20227374; IBA
- POLK (DNA polymerase kappa): involved in, IMP PMID:20227374

Shown not to apply (1):
- POLB (DNA polymerase beta): involved in, IMP PMID:20227374

GO term: nucleotide-excision repair, DNA gap filling
Repair of the gap in the DNA helix by DNA polymerase and DNA ligase after the portion of the strand containing the lesion has been removed by pyrimidine-dimer repair enzymes.
Identifier: GO:0006297
Parent terms: is a DNA metabolic process; part of nucleotide-excision repair
